Organism: Xenopus laevis
Source: Gene Ontology annotations
Aspect: biological process
Evidence codes: IEA electronic annotation

Genes annotated directly (1):
- hdac6.L (histone deacetylase 6 L homeolog): acts upstream of or within, IEA

Further genes annotated to more specific terms (56):
- gas2l2.L (growth arrest specific 2 like 2 L homeolog)
- rock2.S (Rho-associated, coiled-coil containing protein kinase 2 S homeolog)
- haus7.S (HAUS augmin like complex subunit 7 S homeolog)
- tbcd.L (tubulin folding cofactor D L homeolog)
- bora.S (bora, aurora kinase A activator S homeolog)
- haus3l.L (HAUS augmin like complex subunit 3 like L homeolog)
- stmn3.S (stathmin 3 S homeolog)
- apc.L (adenomatous polyposis coli L homeolog)
- haus6.L (HAUS augmin like complex subunit 6 L homeolog)
- cfap298.L (cilia and flagella associated protein 298 L homeolog)
- tpx2.L (TPX2, microtubule-associated L homeolog)
- clasp1.L (cytoplasmic linker associated protein 1 L homeolog)
- itf54.L (intraflagellar transport 54 L homeolog)
- chordc1.S (cysteine and histidine rich domain containing 1 S homeolog)
- haus4.L (HAUS augmin like complex subunit 4 L homeolog)
- fgf13.L (fibroblast growth factor 13 L homeolog)
- drg1.L (developmentally regulated GTP binding protein 1 L homeolog)
- stmn1.S (stathmin 1 S homeolog)
- gas2l2.S (growth arrest specific 2 like 2 S homeolog)
- clasp1.S (cytoplasmic linker associated protein 1 S homeolog)
- haus5.L (HAUS augmin like complex subunit 5 L homeolog)
- camsap3.L (calmodulin regulated spectrin associated protein family member 3 L homeolog)
- stmn1.L (stathmin 1 L homeolog)
- spice1.L (spindle and centriole associated protein 1 L homeolog)
- rock2.L (Rho-associated, coiled-coil containing protein kinase 2 L homeolog)
- stil.L (STIL, centriolar assembly protein L homeolog)
- dph2.L (diphthamide biosynthesis 2 L homeolog)
- anks1a.L (ankyrin repeat and sterile alpha motif domain containing 1A L homeolog)
- cfap20.S (cilia and flagella associated protein 20 S homeolog)
- stmn3.L (stathmin 3 L homeolog)
- spast.S (spastin S homeolog)
- ccnf.L (cyclin F L homeolog)
- plk4.L (polo like kinase 4 L homeolog)
- tpr.S (translocated promoter region, nuclear basket protein S homeolog)
- haus8.L (HAUS augmin like complex subunit 8 L homeolog)
- cyb5d1.L (cytochrome b5 domain containing 1 L homeolog)
- stmn2.L (stathmin 2 L homeolog)
- atat1.S (alpha tubulin acetyltransferase 1 S homeolog)
- stmn4.L (stathmin 4 L homeolog)
- gnai1.S (guanine nucleotide binding protein (G protein), alpha inhibiting activity polypeptide 1 S homeolog)
- ska3.L (spindle and kinetochore associated complex subunit 3 L homeolog)
- itf54.S (intraflagellar transport 54 S homeolog)
- spast.L (spastin L homeolog)
- dctn1.L (dynactin subunit 1 L homeolog)
- saxo6.L (stabilizer of axonemal microtubules 6 L homeolog)
- cep120.L (centrosomal protein 120kDa L homeolog)
- haus2.L (HAUS augmin like complex subunit 2 L homeolog)
- stmn4.S (stathmin 4 S homeolog)
- stmn2.S (stathmin 2 S homeolog)
- spef1.S (sperm flagellar 1 S homeolog)
- clxn.S (calaxin S homeolog)
- cep70.L (centrosomal protein 70kDa L homeolog)
- tpx2.S (TPX2, microtubule-associated S homeolog)
- camsap1.S (calmodulin regulated spectrin associated protein 1 S homeolog)
- cfap43.L (cilia and flagella associated protein 43 L homeolog)
- cfap206.L (cilia and flagella associated protein 206 L homeolog)

GO term: regulation of microtubule-based process
Any process that modulates the frequency, rate or extent of any cellular process that depends upon or alters the microtubule cytoskeleton.
Identifier: GO:0032886
Parent terms: is a regulation of cellular process
Regulates: regulates microtubule-based process
Child terms with annotated genes: regulation of centrosome cycle (9); regulation of microtubule-based movement (10); regulation of microtubule cytoskeleton organization (37)
